ZNF384 (zinc finger protein 384)
Homo sapiens, ChEA3 tissue library, retina

Content: genes co-expressed with the factor in samples of this tissue

Co-expressed genes (300):
CPSF7, SYNGAP1, PHC1, SMARCD1, PABPN1, HNRNPUL2, FUS, NXF1, TEX14BP, CDC16, USP21, TMEM198B, PBX2, SIX3, DDX39B, HNRNPA1, SF1, HNRNPD, BCL9, RNF44, ACIN1, SRRM2, CLK2, CSRNP2, SMG7,
POGZ, HNRNPA1L2, CTDSP2, MSL1, ATAT1, TARDBP, WASF1, MEX3A, HNRNPH3, RTL5, NCOA5, CCNL2, TRA2A, DNALI1, BRPF3, UPF3A, SRSF6, VANGL2, APEX1, MAT2A, EDC3, AC093838.4, NAA40, SRSF5, PLCG1,
USP4, GDPD3, TMEM121B, ZNF202, HNRNPA2B1, AGER, PARP2, TRO, MDC1, MTCL2, DCAF7, SEPTIN3, RPL6, MARCKSL1, SHISA7, MBD6, NOVA2, METTL17, GPR173, UBE2E3, RP11-2C24.9, EIF4G2, SMARCC2, LUC7L, TIAL1,
RTF1, ZNF618, ERCC3, CASC3, TMSB15B, HNRNPA3, STX16-NPEPL1, RPL22, ZNF664, RBM5, GDPD2, RBM4B, NCAN, HMGB3, MAML1, DYNC1I2, AC108448.2, ABCD4, RBM22, DNMT3B, ATXN7L2, SPIN1, SLC35E2B, MEAF6, SMARCE1,
FNBP1L, NREP, TTC31, CDK5RAP3, ING4, CHAMP1, RPS3A, PRRT2, ZNF692, NPIPA7, SETD5, CYP4F25P, CDK3, ERVK3-1, SEZ6L, STMN1, GTF2IP1, NPIPP1, LUC7L3, AGAP6, RAB2B, EFNB3, CHKB, PCBP2, H2BW2,
AC240274.1, ZNF300, CZIB, YWHAE, PAN2, UBP1, ZCCHC18, DCTN4, TMSB15A, INTS3, FGFBP3, ZFTA, TAF15, ARK2C, ARHGAP33, RP11-949J7.8, HNRNPDL, KHDRBS1, TUBA1A, TRIM45, MATCAP1, PCDH19, MAP4K4, WDR6, SBK1,
RBMX, HNRNPA0, NLGN2, MTERF4, NUDT11, TMEM35A, NPR2, MSH5-SAPCD1, TMEM218, FXYD7, CACNG4, KIAA0753, ZIC2, ZNF251, RABL2A, SUPT20H, RPAIN, OLIG2, PIP4K2B, SUPT7L, SSBP3, HNRNPK, WDR82, CBX1, RBM17,
FXYD6, PCGF3, RBM6, TRIM67, LOC102724594, BARHL2, SLC7A3, RBFOX2, MACROH2A2, CNOT8, LPAR2, FAM131B, HCN3, POU2F2, PARP6, CPNE4, YPEL1, ZNF827, ARGLU1, RP5-981L23.2, CAPRIN2, ADAM1A, MLLT11, KDM2A, PI4KAP2,
AC073464.7, EIF2B1, AGAP4, GTF2H4, CUX2, LPCAT4, ZSCAN9, RP11-1212A22.4, CNIH2, NXF2B, ZMYM3, NNAT, IST1, TP53I11, DDX17, PNN, NXF4, SNRNP70, RRP7BP, NLGN3, COPS7B, DTX4, DNAJB5, SFSWAP, TSTD2,
LL0XNC01-240C2.1, DNAAF9, FNBP4, AP000347.4, NSUN5P1, NALF2, IL18BP, ZCCHC12, DCP1A, LMBR1L, VPS52, MTERF2, SPIN3, ANKZF1, ZIC3, TBP, YJEFN3, SRSF3, TOX, RP11-96L14.8, RIMS3, UBTD2, KHNYN, CELF1, CAMK2N1,
CD200, WDR19, ZMAT1, FYN, JMJD7-PLA2G4B, RP11-182J1.14, AHSA2P, ZHX2, AGPAT4, PTMA, HDAC2, PCDHB15, TSPYL4, RNF24, ILF3, METAP1D, ZNF711, DMTF1, KIAA0408, UPF3B, EIF3L, CYB561D1, COMMD3, MUM1, NPPA,
ELAVL3, ZBED5, MKS1, RPL7, IFT27, NYNRIN, NASP, TUBB, MAGED4B, GTF2IP4, SPPL3, PSD2, NCBP3, CBFA2T3, H1-0, ZNF266, APBB3, NES, ZBTB39, DYNLT1, ZNF706, VSIG10L, UBXN2B, DLG3, ARHGEF7
